Organism: Mus musculus (genes given as human orthologs)
Source: Harmonizome dataset MPO Gene-Phenotype Associations
Set type: phenotype
Association: gene-phenotype associations from phenotyping studies of knockout mice
Measurement: association by various assays depending on phenotype

Genes (9):
- AIM2 (absent in melanoma 2)
- IL18 (interleukin 18)
- GBP5 (guanylate binding protein 5)
- PYCARD (PYD and CARD domain containing)
- NLRP6 (NLR family pyrin domain containing 6)
- NLRP3 (NLR family pyrin domain containing 3)
- IL1R1 (interleukin 1 receptor type 1)
- F2RL1 (F2R like trypsin receptor 1)
- CASP4 (caspase 4)

Gene list: decreased circulating interleukin-18 level
reduction in the amount in the blood of a cytokine which enhances the cytotoxic activity of NK cells and cytotoxic T-cells and appears to play a role both as neuroimmunomodulator and in the induction of mucosal immunity (Mammalian Phenotype Ontology, MP_0008636)
Link: http://www.informatics.jax.org/searches/Phat.cgi?id=MP:0008636
